Organism: Mus musculus
Source: Alliance of Genome Resources disease annotations
Evidence codes: IEA electronic annotation

Associated genes (1):
- H2-Ab1 (histocompatibility 2, class II antigen A, beta 1): implicated via orthology, IEA based on HLA-DQB1 (Hsa)

Disease: chikungunya
A viral infectious disease that results in infection located in joint, has material basis in Chikungunya virus (Alphavirus chikungunya), which is transmitted by Aedes mosquito bite. The infection has symptom fever, has symptom arthralgia, and has symptom maculopapular rash.
Identifier: DOID:0050012
Synonyms: chikungunya fever; Chikungunya Virus Infection; Chikungunya Virus Infections
Parent terms: is a Alphavirus Infections
